Organism: Homo sapiens
Source: Enrichr library HuBMAP ASCTplusB augmented 2022
Set type: marker genes of a cell type
Resource: https://hubmapconsortium.github.io/ccf-asct-reporter/

Genes (103):
C7, DCN, DPT, RP11-270B14.1, RP11-270C12.3, RP11-270F18.2, RP11-270L13.1, RP11-270M14.1, RP11-271C24.3, RP11-271K11.1, RP11-271K11.5, RP11-271K11.6, RP11-272G22.1, RP11-272G22.2, RP11-272G22.3, RP11-272J7.6, RP11-272L13.2, RP11-272L13.4, RP11-272M24.2, RP11-272P10.3, RP11-273P3.1, RP11-274B18.3, RP11-274B21.1, RP11-274B21.12, RP11-274B21.13,
RP11-274B21.2, RP11-274B21.3, RP11-274B21.4, RP11-274B21.5, RP11-274E6.1, RP11-274E7.1, RP11-274E7.2, RP11-274J15.2, RP11-281B1.2, RP11-281H11.2, RP11-281J9.1, RP11-281O15.2, RP11-281O15.5, RP11-281O15.7, RP11-281P11.1, RP11-282M16.1, RP11-282M24.1, RP11-283C24.2, RP11-284B18.3, RP11-284H12.1, RP11-284L19.1, RP11-285A15.1, RP11-285M22.2, RP11-286B5.1, RP11-286H14.1,
RP11-286H14.2, RP11-286H14.4, RP11-286N22.8, RP11-287D1.3, RP11-287F9.1, RP11-287J9.1, RP11-288C17.1, RP11-288C17.3, RP11-288D15.1, RP11-288E14.2, RP11-288G3.3, RP11-288G3.4, RP11-288H12.3, RP11-288K12.1, RP11-289A15.1, RP11-289E15.1, RP11-289I10.2, RP11-289I10.3, RP11-289K10.1, RP11-28B23.1, RP11-28O3.1, RP11-28P17.3, RP11-290D2.5, RP11-290H9.2, RP11-290I21.2,
RP11-290L1.4, RP11-290L1.6, RP11-290L1.7, RP11-290L7.3, RP11-290L7.5, RP11-290O12.1, RP11-290P14.2, RP11-291C6.1, RP11-291H24.1, RP11-291L19.1, RP11-291L22.9, RP11-291O7.1, RP11-292B8.2, RP11-292I17.1, RP11-292K15.1, RP11-292K15.2, RP11-293A21.2, RP11-293B20.2, RP11-293B7.1, RP11-293D9.2, RP11-293F5.8, RP11-293G6__B.8, RP11-293I14.2, RP11-293K19.1, RP11-294C11.1,
RP11-294C11.10, RP11-294C11.11, RP11-294C11.3

Set: DPT+ Fibroblast Cell Of ureter - Ureter
